Organism: Rattus norvegicus
Source: Gene Ontology annotations
Aspect: biological process
Evidence codes: IEA electronic annotation; ISO sequence orthology

Genes annotated directly (2):
- Bmp5 (bone morphogenetic protein 5): involved in, IEA; ISO
- Bmp7 (bone morphogenetic protein 7): involved in, IEA; ISO

Genes annotated directly: acts upstream of or within, ISO (8):
- Dnajb6 (DnaJ heat shock protein family (Hsp40) member B6)
- Lef1 (lymphoid enhancer binding factor 1)
- Vcam1 (vascular cell adhesion molecule 1)
- Zfp36l1 (zinc finger protein 36, C3H type-like 1)
- Ccn1 (cellular communication network factor 1)
- Erf (Ets2 repressor factor)
- Wnt7b (Wnt family member 7B)
- Itga4 (integrin subunit alpha 4)

GO term: chorio-allantoic fusion
The cell-cell adhesion process in which the cells of the chorion fuse to the cells of the allantois.
Identifier: GO:0060710
Parent terms: is a cell-cell adhesion; part of labyrinthine layer morphogenesis
